ZNF407 (zinc finger protein 407)
Homo sapiens, ChIP-Atlas target genes

Method: ChIP-seq peaks within 1 kb of the transcription start site, averaged over public experiments; at most 1,000 genes are listed

Genes ranked by mean peak score (1000):
SECISBP2L, VTA1, NMBR, FRG1, SNX17, EIF2B4, ILF3, PPP6C, OPA1, WDR43, ATAD3A, GSPT1, GTF2B, BUD13, FITM2, MGST3, RETSAT, IFT38, PUM3, TIMM50, ATR, BNIP1, NUF2, TSFM, SLC25A32,
DCAF13, CNEP1R1, SEPSECS, DNAAF11, SMN2, SMN1, NDUFAF5, ESF1, CREBL2, TERF2, SPNS1, HAGH, FAHD1, CFAP69, DDX41, ERCC5, LOC112694756, DYNLRB2, CHMP7, ERLIN2, RPL38, TYW3, CRYZ, TNPO2, GPATCH1,
PNPT1, LONP2, ABCC11, FNTB, DNAJC16, SLC25A51, PPP4R3B, SRFBP1, SRRT, MFF, RPTOR, BOD1L1, SASS6, DHPS, SETDB1, HGS, ARL16, TMEM248, UBOX5, FASTKD5, DUS2, DDX28, SCNM1, LYSMD1, ZFYVE27,
LAMTOR5, VPS29, RAD9B, CYB5B, BORCS7, NDUFS4, COASY, LRCH4, FBXO24, VIRMA, NAPG, CCNT1, COA6, MRPL19, POLD3, GMFB, SRRM1, MTREX, DHX29, ARMC1, EIPR1, GORASP2, DHX16, TTC32, COG7,
GID8, DIDO1, GPN3, FAM216A, SDAD1, TMEM87A, GANC, ATF6, MCCC1, KLHL18, KIF9, TBCD, TCHP, QSOX1, POLR3A, GABPA, ATP5PF, TXNDC17, KIAA0753, TMED1, RBL2, MRPS35, IREB2, CUEDC2, SFXN5,
HEATR1, ZW10, EIF2B5, APH1A, LINS1, ASB7, STX8, CFAP52, ZFP91, SACM1L, PIGBOS1, PIGB, COX6C, RAB5IF, TBCB, POLR2I, ERLEC1, ASB3, LENG8, NEMF, PDCL, LTO1, MAZ, CENPS-CORT, CENPS,
ATAD5, UTP18, MBTD1, TRMT1, KNTC1, UBXN1, TOMM5, BRIX1, PNO1, ALG9, PKIG, TARS1, TTLL11, RPS12, PSMD9, HPD, POLE3, C9orf43, TMEM39B, PRKACA, MTRR, FASTKD3, TMED2, AAAS, CUL2,
NHP2, G6PC3, ZNF879, PBK, ALG14, MCTS1, FASTKD2, MED18, LSM6, BSDC1, TTC31, CCDC142, POP7, CGRRF1, ZNF839, ARPC1A, PEX19, PPP1R35, USP39, CCNT2, SNAPC2, SNRPC, MVK, LANCL2, STAM2,
ZNF575, MRPS11, MRPL46, INTS4, UCHL5, RO60, CLPP, MTLN, MRPL10, LRRC46, WBP4, ELF1, SPA17, SIAE, ZGRF1, LARP7, DYNC1I2, UBQLN4, LAMTOR2, CDKAL1, RUSF1, INTS2, POLR3G, MBLAC2, UEVLD,
ZNF350, TRUB2, COQ4, CUL9, KPNA6, ABHD16A, ATG4C, SLMAP, COQ5, TAB3, ZNF613, COIL, ATG9A, ANKZF1, GINS1, STXBP4, COX11, NDUFS1, EEF1B2, AP1S1, VPS33B, EPG5, EXOC5, AP5M1, PHF23,
DBF4B, GSTM4, WDR5, FEM1B, PSMC1, CIAO2B, CES2, PGLS, DCAF12, NAA38, CYB5D1, UNC50, COA5, MIS18A, COMMD1, ADO, RAD52, MTIF3, MST1, CTDSPL2, GNPAT, FSAF1, FLAD1, ATF2, RFC3,
GTF2F2, CWF19L1, TRIM23, TRAPPC13, SHLD3, TRMT5, SLC38A6, GALE, COPB1, NDUFA9, AKAP3, IKZF5, ACADSB, CLPTM1, TMEM168, TSPAN4, POLR2L, CXorf58, UPF2, FRA10AC1, PEX11B, DYRK4, TMEM205, CCDC159, SLC35A5,
ATG3, BBS5, LIG4, ABHD13, GOLGA8A, RPL3, DCLRE1B, AP4B1, RTCB, GOLGA4, SNX5, MGME1, LGALS8, IER3IP1, NUDT5, CDC123, DMXL1, ARHGAP11A-SCG5, ARHGAP11A, TMEM222, PPOX, THAP4, ATG4B, MYH7B, GSS,
C1orf174, FKBPL, CLUH, MTPAP, HACL1, BTD, USP1, AGGF1, HACL2, DIS3L2, CENPN, APOOL, GEMIN5, MRPL35, C9orf72, UCKL1, STK32C, LRRC27, PAN2, SUGP2, CLASP1, ARMC6, THADA, WDR12, CARF,
SLC38A12, NAT9, RPGR, GID4, ATPAF2, BRAP, ACAD10, ZNF576, IRGQ, GPS2, PNISR, MTFR2, DCAF10, ZDHHC7, ZMYND12, PPCS, CCDC30, PYROXD1, SF3A2, PLEKHJ1, FBXO22, AARSD1, B4GALT3, SLX1B, SLX1A,
BOLA2B, BOLA2, SCRIB, CHSY1, BOLA2-SMG1P6, NUP42, TTC14, OGFOD2, ATAD3B, FAM161A, B9D1, ZNF407, UTS2B, CCDC50, ALS2, RASA1, TRRAP, ZNF599, PUS1, PPM1L, OBI1, FANK1, C20orf96, TRMT6, MCM8,
PDXDC1, ACOX3, COPS6, PPP1R15B, MAP3K14, HSP90AB1, NUP62, IL4I1, ATF5, HIRIP3, MRPL22, TMCO1, POLRMT, TRAPPC8, ERLIN1, NAT10, TRPC4AP, COX5A, RPN2, MROH8, RNF113A, NDUFA1, CAPRIN1, PPP1R7, PASK,
TMEM128, TAF11, ANKS1A, IRAK1BP1, NUTF2, CENPT, STK35, TMEM106B, STAU2, ARF6, ARFGAP2, BTBD9, THYN1, ACAD8, KCTD3, CIAO2A, BLMH, FBXO33, LIMK2, NSUN6, GATAD2B, TSNARE1, LANCL1, CPS1, ARL5B,
AGPAT1, G3BP2, NAMPT, PIP5K1A, LAMTOR1, GSPT2, RNF5, COMMD10, GAR1, PSMA4, TMEM250, CEP63, ANAPC13, TMEM62, AKTIP, OAZ2, PSMA5, KDF1, DARS1, ZSWIM8, IPO9, OSTM1, AEBP2, XRRA1, SPCS2,
AP4E1, WRNIP1, RSPRY1, PSME3IP1, TMEM254, RHOT1, ZNF518A, EXOC7, ELK4, DDX5, PSMD14, GKAP1, NDUFB8, PSMB5, FAM78B, C17orf75, PLK4, MSRA, GOLGA8B, HAUS4, BCL2L13, GTF3C2, NAA16, MTRF1, GET4,
WDR41, PDIK1L, CLPX, DARS2, CENPL, STRN, HAX1, DNAJC15, EIF4ENIF1, SRR, SMG6, ITSN1, CRYZL1, TMBIM6, FUBP3, RPL6, ATF1, VPS37C, NDUFAF1, ZNF100, RPL34, TMBIM1, GTF3C6, MSL3, NPAS4,
ATRN, CHERP, MBTPS1, CCDC13, ZNF581, EIF2S2, YIPF3, POLR1C, IQSEC3, REPIN1, POLR2J, TESK1, SRSF6, SRSF1, CFAP65, MIS12, DERL2, MAP2K7, CHMP6, ING5, NEIL2, IFT70B, CMTR2, XKR7, MAP3K4,
LYRM1, DCUN1D3, SEPTIN9, GOLGB1, UBE3A, RFK, RRP8, ILK, SFXN2, ARL3, SMG5, RAB5C, ZBTB9, RSF1, AAMDC, TMEM231, FMNL2, MCRS1, GET1-SH3BGR, GET1, TADA1, CHCHD5, PPME1, C2CD3, DUS3L,
NFX1, ZNHIT6, ARL5A, SLC7A6OS, PRMT7, NPHP1, UFL1, CHEK1, MYDGF, SYMPK, FOXA3, RPL32, IFNGR1, ARFGEF1, KSR2, ARMC5, DDX42, CCDC47, PI4KB, SKAP2, PIAS2, KATNAL2, RAD50, PPIL3, NIF3L1,
HRC, MED11, PARK7, TTC7A, MCFD2, CRKL, TMEM185A, THNSL1, DDOST, YIF1B, RANBP9, PSMC3IP, INKA1, ZNF699, ATP6V1C1, LIPA, HNRNPH1, PEX3, ADAT2, SUDS3, CEP43, NDUFV2, HTR5A, ERMP1, CAPN10,
PRPF3, DPP3, RBM10, NDUFB11, CGGBP1, ZNF654, INSM2, PDCD2L, BLOC1S6, CPLX2, GPR107, ZNF638, NDUFB5, MRPL47, RPL5, SLC39A8, GTPBP4, NCEH1, SUGT1, FAHD2A, ROCK1, SKA2, PRR11, RAB37, INPP5K,
KIF22, ATG14, WAC, ZNF649, PICALM, RNF126, ZNF451, RBM15, RANBP2, HMGB3, TLE3, PLD3, C19orf47, UTP14A, LRRIQ3, FPGT-TNNI3K, FPGT, ZNF691, MTMR10, SEC31A, L1CAM, HAUS7, MINPP1, RNF114, TPD52L2,
MAN1A1, CTSB, BANP, CHGB, PRKRA, PJVK, GLRA1, CELSR3, SUPV3L1, GOT2, POLB, SELENOK, BARHL1, UBE2B, CDKL3, RC3H2, SCYL2, DEPDC4, ANXA9, CHMP3, RIMOC1, NELFA, MRPS18B, SMARCC2, PAF1,
GNB2, MED23, RANBP3, LUC7L, PLEKHB2, GLCE, TTC13, MLST8, MTX2, GLRX2, RAB5A, EFHB, SNAP25, SNRPA, TOM1L2, DRC3, SLC33A1, HSD3B7, SGO1, CCDC24, EP400, GGCX, SLC30A6, CDK5RAP2, VPS33A,
ZRSR2, ZNF865, ZNF511, TUBGCP2, UBAP2L, LTAP1, BAX, USPL1, HMGB1, PSMG1, KLHL8, ZNF414, MBLAC1, KLHL12, ATP6V1G1, WBP2NL, DNAJC27, PACSIN2, HMGN4, DDHD1, CISD1, FAM117A, PPP1R2, HSDL2, WASHC2C,
PAIP2, BZW2, ANKMY2, PTPRS, BABAM1, EIF4H, LTA4H, ACTMAP, DTD2, CCN1, FKBP5, ZNF512, MAVS, DGAT1, PIGF, CRIPT, DAD1, PIP4P1, GTPBP6, ZNF292, GCFC2, KLHDC1, OSGEP, APEX1, PRPF40A,
LHFPL5, ARL6IP6, EMC2, MRPL27, EME1, WDR36, KAT5, USP32, PTPRF, GRPEL1, DCTN4, NTSR2, RAB3GAP2, MTRNR2L2, ALG1, TMEM184B, PTBP1, HEMK2, SIN3A, RHBDD1, ICA1L, NR2C1, CHMP4A, MAPK8IP2, DVL2,
UBE2Q1, RCOR1, KIAA1958, EPHA10, HSDL2-AS1, TOP3A, SMCR8, CCAR1, CCDC150, ITGA6, ZC3H11A, EXOG, IKZF3, TSEN2, HPCA, COA3, CNTD1, USP37, CNOT9, PCNA, ZNF789, ZNF584, ZCCHC7, AHCYL1, POLR3E,
DENND6A, CCDC92B, SAE1, KATNA1, UBFD1, EARS2, HPS5, GTF2H1, ZNF460, COMMD4, PAXBP1, SCYL3, EIF4B, ATP6V1H, MAD2L1, CHURC1-FNTB, CHURC1, ANKHD1-EIF4EBP3, ANKHD1, HNRNPD, ZDHHC1, UBE2H, ICAM2, IFNAR1, UBE2M,
ST20-MTHFS, NDUFC1, NAA15, PIGU, SOCS5, IFRD2, FAM13A, CNTRL, MCOLN1, NUDCD3, PTMS, DHDDS, CXXC1, PMS2, AIMP2, RITA1, DDX54, TIGD1, EIF4E2, ARL2, ZNHIT1, PLOD3, NCOA7, SPOCD1, HEATR5A,
SCRT1, LIN52, ALDH6A1, CHRNB2, SPIN2B, ABCC6, PIK3R2, PET117, KAT14, LNPK, TRMO, AK2, KCNK12, CDIP1, HES3, TTL, MIS18BP1, SLC35E2A, UBE4B, TCP11L1, KNOP1, ZNF322, RABL6, ZNF226, SLC36A1,
EFTUD2, DNAAF19, ATP6V1F, QTRT1, MTRNR2L8, SMAD2, EXOSC10, DHRS4L2, NFU1, RALY, CUL5, RAD9A, RNF130, SRRM3, DNAJC6, BRPF1, LEMD3, PRMT5, ANKAR, HNRNPA3, FNDC3A, HEXA, CABIN1, MIPOL1, WDR62,
THAP8, OGDHL, H4C12, LRP2BP, ANKRD37, TRIM33, NAA30, ARFGEF2, POLR2J3, CEP162, ANXA2R, TDG, ZNF793, AGTRAP, SCRT2, DHX9, NR2F6, RACGAP1, SLC25A21, MED14, HDAC2, SNRPB, HECTD1, TRAPPC2L, GALNS,
CDK7, NOL6, ZNF337, ASXL1, RMND5A, CDK5RAP3, WASHC5, NSMCE2, KDM3A, CDK4, TBC1D30, GNS, UNC80, MTHFR, CLCN6, MPG, TMF1, PABPN1, SCFD1, TCAIM, SEC23A, PMVK, ANKRD36, MORC2, KIAA0513,
SIRT1, KCNAB2, IFT140, CRAMP1, THAP6, KRIT1, ANKIB1, SNRPB2, TPR, ODR4, GDAP1L1, MMP24, TIAL1, PHF10, SCGN, RPS6KA5, PHF3, DGLUCY, POC5, TEN1, ACOX1, THUMPD2, SMAGP, NPPB, BROX
